# negative regulation of epidermal growth factor-activated receptor activity

Organism: Canis lupus familiaris
Source: Gene Ontology annotations
Aspect: biological process
Evidence codes: IBA biological aspect of ancestor

Any process that stops, prevents, or reduces the frequency, rate or extent of EGF-activated receptor activity.

Genes annotated directly (1):
- ERRFI1 (ERBB receptor feedback inhibitor 1): involved in, IBA

Identifier: GO:0007175
Synonyms: down regulation of epidermal growth factor receptor activity; down-regulation of epidermal growth factor receptor activity; downregulation of epidermal growth factor receptor activity; EGF receptor downregulation; negative regulation of EGF receptor activity; negative regulation of EGFR activity
Parent terms: is a negative regulation of epidermal growth factor receptor signaling pathway; is a negative regulation of protein tyrosine kinase activity; is a negative regulation of signaling receptor activity
